transmembrane ascorbate ferrireductase activity
Xenopus laevis, Gene Ontology annotations

Oxidation of Fe(3+) to Fe(2+) on the outer side of a membrane coupled to the reduction of L-ascorbate to monodehydro-L-ascorbate radical on the inner side of a membrane. Electrons get transferred across the membrane during the reaction.

Identifier: GO:0140571
Synonyms: ascorbate-cytochrome b5 reductase activity; L-ascorbate-cytochrome-b5 reductase activity; L-ascorbate:ferricytochrome-b5 oxidoreductase activity
Parent terms: is a oxidoreduction-driven active transmembrane transporter activity; is a oxidoreductase activity, acting on metal ions
Aspect: molecular function
Evidence codes: IEA electronic annotation; ISS sequence or structural similarity

Genes annotated directly (4):
- cybrd1.L (cytochrome b reductase 1 L homeolog): enables, IEA; ISS
- cyb561d2.S (cytochrome b561 family member D2 S homeolog): enables, IEA
- cybrd1.S (cytochrome b reductase 1 S homeolog): enables, IEA
- cyb561d2.L (cytochrome b561 family member D2 L homeolog): enables, IEA
